GO term: guanyl ribonucleotide binding
Species: Drosophila melanogaster
Database: Gene Ontology annotations
Description: Binding to a guanyl ribonucleotide, any compound consisting of guanosine esterified with (ortho)phosphate or an oligophosphate at any hydroxyl group on the ribose moiety.
Identifier: GO:0032561
Parent terms: is a guanyl nucleotide binding; is a purine ribonucleotide binding
Child terms with annotated genes: GTP binding (161); GDP binding (3); cGMP binding (3); cyclic-di-GMP binding (1); 2',3'-cyclic GMP-AMP binding (1)
Aspect: molecular function
Evidence codes: IMP mutant phenotype

Genes annotated directly (1):
- atl (atlastin): enables, IMP PMID:21368113

Further genes annotated to more specific terms (164):
Pepck2, Ras64B, chb, CG42260, Rheb, Dgp-1, CG17141, alphaTub85E, CngB, pnut, HBS1, CG8519, Rab32, alphaTub67C, Rab2, Rab40, CG4849, Rab23, CG18528, Rab35, mEFTu1, RabX6, gammaTub37C, Opa1, Pepck1,
betaTub56D, Arf4, fzo, Rab30, CG13692, Rab4, RabX5, ScsbetaG, eEFSec, 128up, Sar1, Arl5, CenG1A, alphaTub84D, Adss, RabX2, CG17819, Arfrp1, Arl8, Rab27, mEFTu2, mRRF2, Galphai, RhoL, Arf6,
CG30158, CG42541, Rac1, Lrrk, Ns2, CG8641, Marf, Septin2, Rab10, Rab26, RagA-B, Ric, kappaB-Ras, CG5160, CG33158, Ran, CG13390, RhoGAPp190, Rac2, Arl1, Rab9Fa, CG7728, eEF2, CngA, Septin4,
Galphao, alphaTub84B, RagC-D, Rab9D, Rap1, Past1, CG17760, eIF2gamma, Arl6, Ns3, Rab18, Septin5, Rap2l, Septin1, CG1354, CG6195, CG10222, CG10914, Srp54k, awd, CG13375, SrpRalpha, CG2017, Non1, Rab14,
Rab21, Ns4, CG10628, Cdc42, cta, mIF2, Rgk2, dnd, Rab11, Rab19, betaTub65B, Rab9E, Miro, betaTub97EF, CG2656, Ran-like, CG3704, RhoU, Rab6, CG11356, eRF3, Rab7, betaTub60D, RabX4, RecQ5,
Arl2, RhoBTB, shi, Rgk1, eIF5B, Ns1, gammaTub23C, CG5116, Rgk3, Gmppb, Galphas, waw, Rab9Fb, Sting, Rab1, Rho1, mEFG1, Arf1, Ttd14, RabX1, Rab9, betaTub85D, CG8500, Rab5, Rab3,
CG7794, Rala, CG30054, eEF1alpha1, Rab9Db, Arl4, CG7488, eEF1alpha2, CG14669, Ras85D, Drp1, Mtl, Rab8, Rab39
